Organism: Mus musculus
Source: Mouse Genome Informatics, Mammalian Phenotype annotations of single-gene genotypes

Genes whose perturbation gives this phenotype (11):
- Nrep (neuronal regeneration related protein): Nrep<tm1Wcw>/Nrep<tm1Wcw> PMID:18616608
- Camkk2 (calcium/calmodulin-dependent protein kinase kinase 2, beta): Camkk2<tm1Kpg>/Camkk2<tm1Kpg> PMID:14586002
- Itpr3 (inositol 1,4,5-triphosphate receptor 3): Itpr3<tf>/Itpr3<tf> PMID:17559418
- Tbr1 (T-box brain transcription factor 1): Tbr1<tm1Jlr>/Tbr1<+> PMID:24441682
- Cacna1b (calcium channel, voltage-dependent, N type, alpha 1B subunit): Cacna1b<tm1Hssh>/Cacna1b<tm1Hssh> PMID:16939638
- Kcnab1 (potassium voltage-gated channel, shaker-related subfamily, beta member 1): Kcnab1<tm1Sva>/Kcnab1<tm1Sva> PMID:10454353
- Rasgrf1 (RAS protein-specific guanine nucleotide-releasing factor 1): Rasgrf1<tm1Sva>/Rasgrf1<tm1Sva> PMID:11640934
- Hprt1 (hypoxanthine phosphoribosyltransferase 1): Hprt1<tm5(Camk2a-BACE1)Geno>/Y PMID:25100603; Hprt1<tm5(Camk2a-BACE1)Geno>/Hprt1<tm5(Camk2a-BACE1)Geno> PMID:25100603
- Syt4 (synaptotagmin IV): Syt4<tm1Hahe>/Syt4<tm1Hahe> PMID:10792055
- Syn1 (synapsin I): Syn1<tm1Pggd>/Syn1<tm1Pggd> PMID:23280234
- Syn3 (synapsin III): Syn3<tm1Pggd>/Syn3<tm1Pggd> PMID:23280234

Phenotype: impaired social transmission of food preference
defect in the ability to recall and prefer foods associated with odors recently smelled on the breath of other mice; an indicator of defects in learning and memory of olfactory cues
Identifier: MP:0002969
Parent terms: is a impaired discrimination learning
